# Neonatal hypotonia

Organism: Homo sapiens
Source: Human Phenotype Ontology gene annotations

Muscular hypotonia (abnormally low muscle tone) manifesting in the neonatal period.

Genes with this phenotype in their diseases (189):
- ACOX1: peroxisomal acyl-CoA oxidase deficiency (OMIM:264470, 2/2)
- ACTA1: Typical nemaline myopathy (ORPHA:171436, frequent); Severe congenital nemaline myopathy (ORPHA:171430, frequent); congenital myopathy 2a, typical, autosomal dominant (OMIM:161800); 1 more
- AFG2A: Microcephaly-intellectual disability-sensorineural hearing loss-epilepsy-abnormal muscle tone syndrome (ORPHA:457351, occasional)
- ALG11: ALG11-congenital disorder of glycosylation (OMIM:613661)
- AP4B1: hereditary spastic paraplegia 47 (OMIM:614066, 3/3)
- AP4E1: hereditary spastic paraplegia 51 (OMIM:613744, 7/7)
- AP4M1 (adaptor related protein complex 4 subunit mu 1): hereditary spastic paraplegia 50 (OMIM:612936)
- ARID1B: 6q25.2q25.3 microdeletion syndrome (ORPHA:251056, occasional)
- ARX: corpus callosum agenesis-abnormal genitalia syndrome (OMIM:300004)
- ATP2B3 (ATPase plasma membrane Ca2+ transporting 3): X-linked progressive cerebellar ataxia (OMIM:302500)
- ATXN7: Spinocerebellar ataxia type 7 (ORPHA:94147, frequent)
- B3GALT6: B3GALT6-related spondylodysplastic Ehlers-Danlos syndrome (ORPHA:536467, frequent)
- BCS1L: GRACILE syndrome (OMIM:603358, 3/20)
- BIN1: myopathy, centronuclear, 2 (OMIM:255200)
- BRAF: LEOPARD syndrome 3 (OMIM:613707, 1/1)
- CAMTA1: Non-progressive cerebellar ataxia with intellectual disability (ORPHA:314647, frequent); cerebellar dysfunction with variable cognitive and behavioral abnormalities (OMIM:614756, 3/9)
- CASK: FG syndrome 4 (OMIM:300422, 6/8)
- CCDC174: severe hypotonia-psychomotor developmental delay-strabismus-cardiac septal defect syndrome (OMIM:616816)
- CCDC88A: PEHO-like syndrome (OMIM:617507, 3/3)
- CDKL5: Atypical Rett syndrome (ORPHA:3095, occasional)
- CFL2: Typical nemaline myopathy (ORPHA:171436, frequent)
- CHRNA1: myasthenic syndrome, congenital, 1B, fast-channel (OMIM:608930)
- CHRNB1: congenital myasthenic syndrome 2C (OMIM:616314); congenital myasthenic syndrome 2A (OMIM:616313)
- CHRND: congenital myasthenic syndrome 3B (OMIM:616322)
- CHRNE: congenital myasthenic syndrome 4B (OMIM:616324)
- CLPB: 3-methylglutaconic aciduria, type VIIB (OMIM:616271, 8/14)
- CNTN1: Compton-North congenital myopathy (OMIM:612540)
- COA6: cardioencephalomyopathy, fatal infantile, due to cytochrome c oxidase deficiency 4 (OMIM:616501, 1/1)
- COL12A1: Ullrich congenital muscular dystrophy 2 (OMIM:616470, 2/3); Myopathic Ehlers-Danlos syndrome (ORPHA:536516, occasional)
- COL6A1: Ullrich congenital muscular dystrophy 1A (OMIM:254090); Bethlem myopathy 1A (OMIM:158810)
- COPB1: Baralle-Macken syndrome (OMIM:619255, 2/2)
- CPT2: carnitine palmitoyl transferase II deficiency, neonatal form (OMIM:608836)
- CRPPA: Congenital muscular dystrophy without intellectual disability (ORPHA:370980, frequent)
- CWC27: Brachydactyly-short stature-retinitis pigmentosa syndrome (ORPHA:166035, occasional)
- DLAT: pyruvate dehydrogenase E2 deficiency (OMIM:245348)
- DLK1: Temple syndrome due to paternal 14q32.2 microdeletion (ORPHA:254525, frequent)
- DMPK (DM1 protein kinase): Congenital-onset Steinert myotonic dystrophy (ORPHA:589821, frequent)
- DNAJC19: Dilated cardiomyopathy with ataxia (ORPHA:66634, very rare)
- DST: hereditary sensory and autonomic neuropathy type 6 (OMIM:614653, 3/3)
- EARS2: leukoencephalopathy-thalamus and brainstem anomalies-high lactate syndrome (OMIM:614924)
- EEF1A2: developmental and epileptic encephalopathy, 33 (OMIM:616409, 1/1)
- EGR2: Charcot-Marie-Tooth disease type 4E (OMIM:605253)
- EIF5A: Faundes-Banka syndrome (OMIM:619376, 2/7)
- ERCC6L2: pancytopenia-developmental delay syndrome (OMIM:615715, 1/3)
- FGFR1: Hartsfield-Bixler-Demyer syndrome (OMIM:615465)
- FKBP14: Ehlers-Danlos syndrome, kyphoscoliotic type, 2 (OMIM:614557, 1/1)
- FKRP: muscular dystrophy-dystroglycanopathy type B5 (OMIM:606612); muscular dystrophy-dystroglycanopathy (congenital with brain and eye anomalies), type A1 (OMIM:236670, 1/1); Congenital muscular dystrophy without intellectual disability (ORPHA:370980, frequent)
- FKTN: muscular dystrophy-dystroglycanopathy (congenital with brain and eye anomalies), type A1 (OMIM:236670, 1/1); Congenital muscular dystrophy without intellectual disability (ORPHA:370980, frequent)
- FLNA: FG Syndrome 2 (OMIM:300321)
- FOXG1: FOXG1 disorder (OMIM:613454)
- FXR1: myopathy, congenital, with respiratory insufficiency and bone fractures (OMIM:618822, 4/4); myopathy, congenital proximal, with minicore lesions (OMIM:618823, 4/4)
- GABBR2: Atypical Rett syndrome (ORPHA:3095, occasional)
- GABRA2: developmental and epileptic encephalopathy, 78 (OMIM:618557, 1/1)
- GATA6: Pancreatic hypoplasia-diabetes-congenital heart disease syndrome (ORPHA:2255, occasional)
- GATAD2B: severe intellectual disability-poor language-strabismus-grimacing face-long fingers syndrome (OMIM:615074)
- GLYCTK: D-glyceric aciduria (OMIM:220120)
- GNPTAB: mucolipidosis type II (OMIM:252500)
- GOT2: developmental and epileptic encephalopathy, 82 (OMIM:618721, 4/4)
- GRIA4: neurodevelopmental disorder with or without seizures and gait abnormalities (OMIM:617864, 1/5)
- H1-4: Rahman syndrome (OMIM:617537, 2/5)
- HADH: Hyperinsulinism due to short chain 3-hydroxylacyl-CoA dehydrogenase deficiency (ORPHA:71212, very frequent)
- HERC2: developmental delay with autism spectrum disorder and gait instability (OMIM:615516, 4/7); Prader-Willi syndrome (OMIM:176270, 244/244)
- HNF1A (HNF1 homeobox A): Hyperinsulinism due to HNF1A deficiency (ORPHA:324575, very frequent)
- HNF4A: Congenital hyperinsulinism due to HNF4A deficiency (ORPHA:263455, very frequent)
- HSD17B4: d-bifunctional protein deficiency (OMIM:261515, 83/85)
- IER3IP1: microcephaly, epilepsy, and diabetes syndrome 1 (OMIM:614231)
- IGHMBP2: autosomal recessive distal spinal muscular atrophy 1 (OMIM:604320, 11/11)
- ITPR1: spinocerebellar ataxia type 29 (OMIM:117360, 4/4)
- JKAMP: neurodevelopmental disorder with seizures and impaired intellectual and language development (OMIM:621533, 2/2)
- KAT6A: KAT6-related intellectual disability-craniofacial anomalies-cardiac defects syndrome (ORPHA:457193, very frequent); autosomal dominant intellectual disability-craniofacial anomalies-cardiac defects syndrome (OMIM:616268)
- KCNK9: Birk-Barel syndrome (ORPHA:166108, frequent)
- KLHL40 (kelch like family member 40): Severe congenital nemaline myopathy (ORPHA:171430, frequent)
- KLHL41: Typical nemaline myopathy (ORPHA:171436, frequent); Severe congenital nemaline myopathy (ORPHA:171430, frequent)
- KNSTRN: Combined immunodeficiency with facio-oculo-skeletal anomalies (ORPHA:221139, frequent)
- LAMA2: Laminin subunit alpha 2-related congenital muscular dystrophy (ORPHA:258, occasional)
- LARGE1: muscular dystrophy-dystroglycanopathy (congenital with brain and eye anomalies), type A1 (OMIM:236670, 1/1)
- LMOD3: Typical nemaline myopathy (ORPHA:171436, frequent); Severe congenital nemaline myopathy (ORPHA:171430, frequent)
- LRRC7: autosomal dominant intellectual developmental disorder 77 (OMIM:621415, 1/1)
- LYRM4: combined oxidative phosphorylation deficiency 19 (OMIM:615595)
- MADD: deeah syndrome (OMIM:619004, 4/14); neurodevelopmental disorder with dysmorphic facies, impaired speech, and hypotonia (OMIM:619005, 3/9)
- MAG: hereditary spastic paraplegia 75 (OMIM:616680, 3/3)
- MAGEL2 (MAGE family member L2): Prader-Willi syndrome (OMIM:176270, 244/244); Schaaf-Yang syndrome (ORPHA:398069, very frequent); Prader-Willi syndrome due to imprinting mutation (ORPHA:177910, frequent); 1 more
- MDGA2: developmental and epileptic encephalopathy 122 (OMIM:621608, 2/2)
- MECP2: Atypical Rett syndrome (ORPHA:3095, occasional)
- MED12: FG syndrome 1 (OMIM:305450)
- MEG3: Temple syndrome due to paternal 14q32.2 microdeletion (ORPHA:254525, frequent)
- MEGF10: MEGF10-related myopathy (OMIM:614399)
- MKRN3: Prader-Willi syndrome (OMIM:176270, 244/244)
- MKRN3-AS1: Prader-Willi syndrome (OMIM:176270, 244/244)
- MRPS16: combined oxidative phosphorylation defect type 2 (OMIM:610498, 1/1)
- MT-TE: Myopathy and diabetes mellitus (ORPHA:2596, very rare)
- MTM1: X-linked centronuclear myopathy (ORPHA:596, frequent); X-linked myotubular myopathy (OMIM:310400, 45/45)
- MUSK: congenital myasthenic syndrome 9 (OMIM:616325)
- MYT1L: intellectual developmental disorder, autosomal dominant 39 (OMIM:616521, 1/1); MYT1L-related developmental delay-intellectual disability-obesity syndrome (ORPHA:647799, occasional)
- NADK2: Progressive encephalopathy with leukodystrophy due to DECR deficiency (ORPHA:431361, frequent)
- NDN: Prader-Willi syndrome due to imprinting mutation (ORPHA:177910, frequent)
- NEB: Typical nemaline myopathy (ORPHA:171436, frequent); Severe congenital nemaline myopathy (ORPHA:171430, frequent); nemaline myopathy 2 (OMIM:256030)
- NEXMIF: X-linked intellectual disability, Cantagrel type (ORPHA:85277, very frequent)
- NFIX: Malan overgrowth syndrome (ORPHA:420179, frequent)
- NONO: intellectual developmental disorder, X-linked, syndromic 34 (OMIM:300967, 2/3)
- NPAP1: Prader-Willi syndrome (OMIM:176270, 244/244)
- NR4A2: Developmental delay-language impairment-dopa responsive dystonia-parkinsonism syndrome due to 2q24 microdeletion (ORPHA:1617, very frequent)
- NSD1: Sotos syndrome (OMIM:117550, 1/1)
- NTNG1: Atypical Rett syndrome (ORPHA:3095, occasional)
- OCRL: oculocerebrorenal syndrome (OMIM:309000); Oculocerebrorenal syndrome of Lowe (ORPHA:534, very frequent)
- ODC1: neurodevelopmental disorder with alopecia and brain abnormalities (OMIM:619075, 1/1); Global developmental delay-alopecia-macrocephaly-facial dysmorphism-structural brain anomalies syndrome (ORPHA:544488, frequent)
- PAFAH1B1: Lissencephaly due to LIS1 mutation (ORPHA:95232, occasional)
- PCLO: pontocerebellar hypoplasia type 3 (OMIM:608027)
- PDE4D: PDE4D haploinsufficiency syndrome (ORPHA:439822, occasional)
- PDHX: pyruvate dehydrogenase E3-binding protein deficiency (OMIM:245349)
- PDP1: Pyruvate dehydrogenase phosphatase deficiency (ORPHA:79246, frequent)
- PDSS2: coenzyme Q10 deficiency, primary, 3 (OMIM:614652, 1/1)
- PEX1: peroxisome biogenesis disorder 1B (OMIM:601539)
- PEX10: peroxisome biogenesis disorder 6B (OMIM:614871)
- PEX16: peroxisome biogenesis disorder 8B (OMIM:614877)
- PEX2: peroxisome biogenesis disorder 5B (OMIM:614867)
- PEX26: peroxisome biogenesis disorder 7B (OMIM:614873)
- PEX6: peroxisome biogenesis disorder 4B (OMIM:614863)
- PGAP1: intellectual disability, autosomal recessive 42 (OMIM:615802, 2/2)
- PHIP: PHIP-related behavioral problems-intellectual disability-obesity-dysmorphic features syndrome (ORPHA:589905, occasional)
- PIEZO2: arthrogryposis, distal, with impaired proprioception and touch (OMIM:617146, 8/8)
- PIK3CD (phosphatidylinositol-4,5-bisphosphate 3-kinase catalytic subunit delta): Combined immunodeficiency with facio-oculo-skeletal anomalies (ORPHA:221139, frequent)
- PLCB3: spondylometaphyseal dysplasia with corneal dystrophy (OMIM:618961, 2/2)
- PLOD1: Kyphoscoliotic Ehlers-Danlos syndrome due to lysyl hydroxylase 1 deficiency (ORPHA:1900, very frequent)
- POMK: muscular dystrophy-dystroglycanopathy (congenital with brain and eye anomalies), type a, 12 (OMIM:615249); muscular dystrophy-dystroglycanopathy type C12 (OMIM:616094, 2/2)
- POMT1: muscular dystrophy-dystroglycanopathy (congenital with brain and eye anomalies), type A1 (OMIM:236670, 1/1); Congenital muscular dystrophy without intellectual disability (ORPHA:370980, frequent); POMT1-related limb-girdle muscular dystrophy R11 (ORPHA:86812, occasional)
- POMT2: muscular dystrophy-dystroglycanopathy (congenital with brain and eye anomalies), type A1 (OMIM:236670, 1/1)
- POU4F1 (POU class 4 homeobox 1): Non-progressive cerebellar ataxia with intellectual disability (ORPHA:314647, frequent)
- PPP2R5D: Houge-Janssens syndrome type 1 (ORPHA:457279, very frequent)
- PRDM5: Brittle cornea syndrome (ORPHA:90354, occasional)
- PRKAR1B: Marbach-Schaaf neurodevelopmental syndrome (OMIM:619680, 3/3)
- PRPS1: Arts syndrome (OMIM:301835)
- PTRH2: Infantile multisystem neurologic-endocrine-pancreatic disease (ORPHA:456312, frequent)
- PURA: PURA-related severe neonatal hypotonia-seizures-encephalopathy syndrome due to a point mutation (OMIM:616158); Severe neonatal hypotonia-seizures-encephalopathy syndrome due to 5q31.3 microdeletion (ORPHA:314655, frequent)
- PWAR1: Prader-Willi syndrome (OMIM:176270, 244/244)
- PWRN1: Prader-Willi syndrome (OMIM:176270, 244/244)
- PYROXD1: myofibrillar myopathy 8 (OMIM:617258, 1/9)
- RAPSN (receptor associated protein of the synapse): congenital myasthenic syndrome 11 (OMIM:616326)
- RBL2: Brunet-Wagner neurodevelopmental syndrome (OMIM:619690, 2/2)
- RPL10: intellectual developmental disorder, X-linked, syndromic 35 (OMIM:300998, 1/2)
- RTL1: Temple syndrome due to paternal 14q32.2 microdeletion (ORPHA:254525, frequent)
- RYR1 (ryanodine receptor 1): congenital multicore myopathy with external ophthalmoplegia (OMIM:255320, 1/1); central core myopathy (OMIM:117000, 4/4); Moderate multiminicore disease with hand involvement (ORPHA:178145, frequent)
- SCN4A (sodium voltage-gated channel alpha subunit 4): Myotonia fluctuans (ORPHA:99734, very rare); paramyotonia congenita of Von Eulenburg (OMIM:168300, occasional); Paramyotonia congenita of Von Eulenburg (ORPHA:684, frequent); 1 more
- SDHA: mitochondrial complex II deficiency, nuclear type 1 (OMIM:252011)
- SH2B1: Distal 16p11.2 microdeletion syndrome (ORPHA:261222, very frequent)
- SHANK3: Phelan-McDermid syndrome (OMIM:606232, very frequent)
- SIM1: 6q16 microdeletion syndrome (ORPHA:171829, frequent); SIM1-related Prader-Willi-like syndrome (ORPHA:398079, frequent)
- SLC12A6: agenesis of the corpus callosum with peripheral neuropathy (OMIM:218000)
- SLC16A2: Allan-Herndon-Dudley syndrome (ORPHA:59, occasional); Allan-Herndon-Dudley syndrome (OMIM:300523)
- SLC25A22: developmental and epileptic encephalopathy, 3 (OMIM:609304, 4/4)
- SLC25A46: pontocerebellar hypoplasia, type 1E (OMIM:619303)
- SLC6A8: creatine transporter deficiency (OMIM:300352)
- SLF2: Atelis syndrome 1 (OMIM:620184, 1/7)
- SMC1A: Atypical Rett syndrome (ORPHA:3095, occasional)
- SNHG14: Prader-Willi syndrome (OMIM:176270, 244/244)
- SNORD115-1: Prader-Willi syndrome (OMIM:176270, 244/244)
- SNORD116-1: Prader-Willi syndrome (OMIM:176270, 244/244)
- SNRPN (small nuclear ribonucleoprotein polypeptide N): Prader-Willi syndrome due to imprinting mutation (ORPHA:177910, frequent); Prader-Willi syndrome due to translocation (ORPHA:177907, frequent)
- SON: ZTTK syndrome (OMIM:617140, 1/1)
- SOX10: PCWH syndrome (OMIM:609136)
- SPOP: Nabais Sa-de Vries Syndrome, Type 2 (OMIM:618829, 2/5)
- SPTBN4: neurodevelopmental disorder with hypotonia, neuropathy, and deafness (OMIM:617519, 5/5)
- STAG1: intellectual developmental disorder, autosomal dominant 47 (OMIM:617635, 4/17)
- SUMF1: mucosulfatidosis (OMIM:272200); Multiple sulfatase deficiency (ORPHA:585, very frequent)
- SYNE1: Autosomal recessive ataxia, Beauce type (ORPHA:88644, occasional)
- SYT1: infantile hypotonia-oculomotor anomalies-hyperkinetic movements-developmental delay syndrome (OMIM:618218)
- TAF6: Alazami-Yuan syndrome (OMIM:617126)
- TBCK (TBC1 domain containing kinase): TBCK-related encephalopathy-severe hypotonia-craniofacial dysmorphism syndrome (ORPHA:488632, very frequent)
- TBR1: Developmental delay-language impairment-dopa responsive dystonia-parkinsonism syndrome due to 2q24 microdeletion (ORPHA:1617, very frequent)
- TGFB3: Rienhoff syndrome (OMIM:615582, 1/1)
- TIMM22: combined oxidative phosphorylation deficiency 43 (OMIM:618851, 1/1)
- TMCO1: craniofacial dysmorphism, skeletal anomalies, and impaired intellectual development 1 (OMIM:213980)
- TMEM260: structural heart defects and renal anomalies syndrome (OMIM:617478, 1/4)
- TNNT1: Amish nemaline myopathy (ORPHA:98902, frequent)
- TPM2: Typical nemaline myopathy (ORPHA:171436, frequent)
- TPM3 (tropomyosin 3): congenital myopathy 4A, autosomal dominant (OMIM:255310)
- TSFM: fatal mitochondrial disease due to combined oxidative phosphorylation defect type 3 (OMIM:610505, 2/2)
- TUBA8: Polymicrogyria with optic nerve hypoplasia (ORPHA:250972, very frequent)
- TUFM: combined oxidative phosphorylation defect type 4 (OMIM:610678)
- UPB1 (beta-ureidopropionase 1): beta-ureidopropionase deficiency (OMIM:613161)
- UQCC2: mitochondrial complex III deficiency nuclear type 7 (OMIM:615824, 1/1)
- USP7: Hao-Fountain syndrome due to 16p13.2 microdeletion (ORPHA:500055, frequent)
- VMA21: X-linked myopathy with excessive autophagy (OMIM:310440, occasional)
- VPS13B: Cohen syndrome (OMIM:216550)
- VPS53: pontocerebellar hypoplasia type 2E (OMIM:615851)
- WAC: Facial dysmorphism-developmental delay-behavioral abnormalities syndrome due to 10p11.21p12.31 microdeletion (ORPHA:284169, frequent); Facial dysmorphism-developmental delay-behavioral abnormalities syndrome due to WAC point mutation (ORPHA:466950, frequent)
- WDR19: cranioectodermal dysplasia 4 (OMIM:614378, 1/2)
- ZNF148: global developmental delay, absent or hypoplastic corpus callosum, and dysmorphic facies (OMIM:617260, 2/4)
- ZNF469 (zinc finger protein 469): Brittle cornea syndrome (ORPHA:90354, occasional)

Further genes annotated to more specific terms (13):
- ADNP (activity dependent neuroprotector homeobox)
- BPTF (bromodomain PHD finger transcription factor)
- COG4 (component of oligomeric golgi complex 4)
- FIG4 (FIG4 phosphoinositide 5-phosphatase)
- GDAP1 (ganglioside induced differentiation associated protein 1)
- MT-TT (mitochondrially encoded tRNA threonine)
- MTHFR (methylenetetrahydrofolate reductase)
- PEX12 (peroxisomal biogenesis factor 12)
- PEX3 (peroxisomal biogenesis factor 3)
- PSMD12 (proteasome 26S subunit, non-ATPase 12)
- SUCLG1 (succinate-CoA ligase GDP/ADP-forming subunit alpha)
- TBC1D24 (TBC1 domain family member 24)
- VAC14 (VAC14 component of PIKFYVE complex)

Identifier: HP:0001319
Synonyms: Hypotonia, in neonatal onset; Hypotonia, neonatal; Low muscle tone, in neonatal onset
Parent terms: is a Hypotonia
Child terms with annotated genes: Generalized neonatal hypotonia (23)
